retinitis pigmentosa 43
Danio rerio, Alliance of Genome Resources disease annotations

A retinitis pigmentosa that has material basis in mutation in the PDE6A gene on chromosome 5q31-q33.

Identifier: DOID:0110379
Synonyms: PDE6A-RELATED CONDITION; PDE6A-RELATED DISORDERS; Rod-cone dysplasia 3; RP43
Parent terms: is a retinitis pigmentosa
Evidence codes: IEA electronic annotation

Associated genes (1):
- pde6a (phosphodiesterase 6A, cGMP-specific, rod, alpha): implicated via orthology, IEA based on PDE6A (Hsa)
